Organism: Homo sapiens
Source: Enrichr library Pfam InterPro Domains
Set type: genes whose proteins contain a domain or belong to a family
Resource: ftp://ftp.ebi.ac.uk/pub/databases/interpro/

Genes (21):
IPR004841, SLC12A2, SLC12A3, SLC12A4, SLC12A5, SLC12A6, SLC12A7, SLC12A8, SLC12A9, SLC7A1, SLC7A10, SLC7A11, SLC7A13, SLC7A2, SLC7A3, SLC7A4, SLC7A5, SLC7A6, SLC7A7, SLC7A8, SLC7A9

Gene set: Permease region
